Organism: Rattus norvegicus
Source: Gene Ontology annotations
Aspect: biological process
Evidence codes: IDA direct assay; IEP expression pattern; IMP mutant phenotype

Genes annotated directly (4):
- App (amyloid beta precursor protein): involved in, IDA PMID:18291427
- Camk2b (calcium/calmodulin-dependent protein kinase II beta): involved in, IEP PMID:25126162
- Elk1 (ETS transcription factor ELK1): involved in, IMP PMID:16549787
- Parp2 (poly (ADP-ribose) polymerase 2): involved in, IMP PMID:19422384

GO term: hippocampal neuron apoptotic process
Any apoptotic process that occurs in a hippocampal neuron.
Identifier: GO:0110088
Parent terms: is a neuron apoptotic process
